Organism: Mus musculus
Source: miEAA, GO Annotations indirect mature

microRNAs (21):
mmu-miR-9-5p mmu-miR-3085-3p mmu-miR-182-5p mmu-miR-582-5p mmu-miR-133a-3p mmu-miR-207 mmu-miR-340-5p mmu-miR-24-3p mmu-miR-3064-5p mmu-miR-5098 mmu-miR-335-3p mmu-miR-223-3p mmu-miR-362-5p mmu-miR-301b-3p mmu-miR-17-5p mmu-miR-15a-5p mmu-miR-758-3p mmu-miR-425-5p mmu-miR-181a-5p mmu-miR-7b-5p mmu-miR-297a-5p

microRNA set: maintenance of protein location in plasma membrane (GO:0072660)
